Phenotype: prolonged somite segmentation clock period
Species: Mus musculus
Database: Mouse Genome Informatics, Mammalian Phenotype annotations of single-gene genotypes
Description: extension of the somite segmentation clock period; may lead to decreased numbers of somites and their resultant vertebrae
Identifier: MP:0012670
Synonyms: extended somite segmentation clock period; prolonged period of somite formation; prolonged somitogenesis period
Parent terms: is a abnormal somite segmentation clock

Genes whose perturbation gives this phenotype (1):
- Nrarp (Notch-regulated ankyrin repeat protein): Nrarp<tm1Ybes>/Nrarp<tm1Ybes> PMID:21795391
